GO term: fucosyltransferase activity
Species: Rattus norvegicus
Database: Gene Ontology annotations
Description: Catalysis of the transfer of a fucosyl group to an acceptor molecule, typically another carbohydrate or a lipid.
Identifier: GO:0008417
Parent terms: is a hexosyltransferase activity
Child terms with annotated genes: alpha-(1,2)-fucosyltransferase activity (3); alpha-(1->3)-fucosyltransferase activity (5); alpha-(1->6)-fucosyltransferase activity (1); peptide-O-fucosyltransferase activity (4)
Aspect: molecular function
Evidence codes: IEA electronic annotation; ISO sequence orthology; ISS sequence or structural similarity; NAS non-traceable author statement

Genes annotated directly (8):
- Fut1 (fucosyltransferase 1): enables, ISO
- Fut2 (fucosyltransferase 2): enables, ISO
- Fut4 (fucosyltransferase 4): enables, IEA
- Fut7 (fucosyltransferase 7): enables, IEA; ISO
- Fut9 (fucosyltransferase 9): enables, NAS PMID:11675393; IEA
- Pofut2 (protein O-fucosyltransferase 2): enables, ISO
- Pofut3 (protein O-fucosyltransferase 3): enables, IEA; ISS; ISO
- Pofut4 (protein O-fucosyltransferase 4): enables, IEA; ISS; ISO

Further genes annotated to more specific terms (3):
Sec1, Pofut1, Fut8
